sphingosine-1-phosphate receptor activity
Mus musculus, Gene Ontology annotations

Combining with the sphingolipid sphingosine-1-phosphate (S1P), and transmitting the signal across the membrane by activating an associated G-protein.

Identifier: GO:0038036
Synonyms: S1P receptor activity
Parent terms: is a bioactive lipid receptor activity
Aspect: molecular function
Evidence codes: IBA biological aspect of ancestor; IDA direct assay; IEA electronic annotation; IMP mutant phenotype; ISO sequence orthology; ISS sequence or structural similarity

Genes annotated directly (9):
- Gpr3 (G-protein coupled receptor 3): enables, IBA
- Gpr6 (G protein-coupled receptor 6): enables, IDA PMID:14592418; IBA
- S1pr1 (sphingosine-1-phosphate receptor 1): enables, IMP PMID:11032855; IEA; ISS; IBA; 1 more
- S1pr2 (sphingosine-1-phosphate receptor 2): enables, IEA; IBA; ISO; ISO PMID:29453251
- S1pr3 (sphingosine-1-phosphate receptor 3): enables, IEA
- S1pr4 (sphingosine-1-phosphate receptor 4): enables, IEA
- S1pr5 (sphingosine-1-phosphate receptor 5): enables, IEA
- Sphk1 (sphingosine kinase 1): enables, IEA; ISO
- Sphk2 (sphingosine kinase 2): enables, IEA; ISO
